Organism: Homo sapiens
Source: Enrichr library Rare Diseases AutoRIF ARCHS4 Predictions
Set type: genes associated with a disease
Resource: https://amp.pharm.mssm.edu/geneshot/

Genes (200):
AP002962.1, WTIP, AP3B2, RFX3, DNAL1, PGBD4, PTGR2, SPATA17, RP11-749H20.3, PKD1L2, GPR137C, ST8SIA1, FBXO15, LINC02898, SCRG1, FKBP9P1, MTHFD2P1, SCART1, OPRD1, TPH2, CHD7, HTN3, OLA1P3, LDHAL6CP, INO80C,
HTN1, EPPIN, PPIL6, CYP46A1, DCDC1, PLEKHA5, MCF2L2, GNRHR2, ZNF286B, GTF2IP7, ZNF471, TCTN1, ASB4, RP11-503N18.5, FOXL2NB, ZBTB8B, KCNMB1, CC2D2A, CLCNKA, ZNF969P, CCDC90B, MTRFR, CTD-2554C21.2, RP11-628J14.1, ZNF37A,
GPALPP1, FBXL2, RPAP2, IQCF3, RNFT2, CEP112, EFCAB12, CCDC30, SRRM4, HTATSF1P1, LCLAT1, ARL3, MAS1, CDKL1, CFAP74, RP1-76C18.1, PXYLP1, CYB5R5, TRAPPC3L, NOPCHAP1, ZNF626, HNRNPA1P54, SLC12A1, ANKEF1, GPLD1,
ZNF66, CEP43, INTU, HUNK, TMEM213, OSBPL6, PDE6A, ARHGAP28, HINFP, RP5-1000K24.2, CFAP92, CYP3A5, ZDHHC15, EFCAB3, FAM228B, ODF2L, FGF13, SRGAP1, RP11-617J18.1, WDR93, SRGAP3, STK33, ADAMTSL3, ZNF382, CCDC198,
ADAM32, MYO3B, UMOD, CFAP221, SANBR, RP11-307A17.2, DYNAP, AQP2, IFT22, NXNL2, PCDHA4, BMS1P1, AC008072.1, PCDHB1, RP11-153M7.3, TTC7B, RP11-10O17.1, FAM47E, OR11A1, HMGN1P14, ATP10B, RP11-455G16.1, ASB3, CFAP69, PPP5D1P,
ZBTB20, EFHC1, SAG, TMEM212, SHISA9, KIAA2012, TBC1D32, MIPOL1, KCNE4, PRDM7, STPG1, PDZD7, FSIP2, CDH16, EGF, CCDC122, TEX9, CSTPP1, AL023806.1, C2orf81, PLEKHA1, MAP1B, FRK, ZNF37BP, KCNV1,
HCAR1, NPFFR1, CCDC169, EFCAB6, EPB41L4A, SLC29A4, MARVELD2, IFT81, CRB1, PPIAL4G, ZNF891, AFMID, EFR3B, ASPA, TCTN2, GRAMD4P3, FAM241A, TMEM44, TIGD1, RP11-646I6.3, FAM227A, ZNF670-ZNF695, REXO1L1P, GLIPR1L2, SPATA6L,
CNR2, SERAC1, MBD5, GPR35, FYB2, ALG11, CAPS2, ALG14, SKIDA1, TCF23, LRRC74B, POTEC, NEDD4, CCDC125, GSTO2, LHFPL5, JAM2, CICP27, ZC3H11D, NUDT6, TOGARAM2, PPP1R9A, PHIP, CATSPERG, ZNF780A

Set: Renal dysplasia diffuse cystic
